Therapeutic Target Database, clinical trial target

Drugs by highest clinical status
Phase 1: NBM-BMX
Patented: PMID29671355-Compound-37 (inhibitor); PMID29671355-Compound-36 (inhibitor); PMID29671355-Compound-68b (inhibitor); PMID29671355-Compound-13 (inhibitor); PMID29671355-Compound-61 (inhibitor); PMID29671355-Compound-23 (inhibitor); PMID29671355-Compound-44 (inhibitor); PMID29671355-Compound-56 (inhibitor); PMID29671355-Compound-67 (inhibitor); PMID29671355-Compound-31 (inhibitor); PMID29671355-Compound-21 (inhibitor); PMID29671355-Compound-62 (inhibitor); PMID29671355-Compound-43 (inhibitor); PMID29671355-Compound-25 (inhibitor)
Investigative: S-2,9-dioxo-9-(phenylamino)nonyl ethanethioate (inhibitor); N-hydroxy-1-naphthamide (inhibitor); NMB-T-BMX-OS01 (inhibitor); 9-mercapto-8-oxo-N-phenylnonanamide (inhibitor); N-hydroxy-3-phenoxybenzamide (inhibitor); PCI-34051 (inhibitor); 6-(2-mercaptoacetamido)-N-phenylhexanamide (inhibitor); N-hydroxy-3-(naphthalen-1-yl)acrylamide (inhibitor); N-hydroxy-4-(naphthalen-1-yl)benzamide (inhibitor); Desclasinose Azithromycinarylalkyl Hydroxamate (inhibitor); Azithromycin-N-benzyltriazolyloctahydroxamic Acid (inhibitor); Azithromycin-N-benzyltriazolylnonahydroxamic Acid (inhibitor); Azithromycin-N-benzyltriazolylhexahydroxamic Acid (inhibitor); NILTUBACIN (inhibitor); Azithromycinarylalkylhydroxamic Acid (inhibitor); droxinostat (inhibitor); 4-Phenylbutyrohydroxamic acid (inhibitor); ST-3050 (inhibitor); Octanedioic acid bis-hydroxyamide (inhibitor); ST-2986 (inhibitor); 9,9,9-Trifluoro-8-oxo-nonanoic acid phenylamide (inhibitor); 7-Mercapto-heptanoic acid phenylamide (inhibitor); 6-benzenesulfinylhexanoic acid hydroxamide (inhibitor); N-(2-Mercapto-ethyl)-N'-phenyl-succinamide (inhibitor); 7-Mercapto-heptanoic acid biphenyl-4-ylamide (inhibitor); N-Hydroxy-4-phenylacetylamino-benzamide (inhibitor); 6-(2-Bromo-acetylamino)-hexanoic acid phenylamide (inhibitor); N-Hydroxy-4-(phenylacetylamino-methyl)-benzamide (inhibitor); 7-(Biphenyl-4-yloxy)-1-oxazol-2-yl-heptan-1-one (inhibitor); Octanedioic acid hydroxyamide pyridin-4-ylamide (inhibitor); N-(6-Mercapto-hexyl)-benzamide (inhibitor); 4-Hydroxy-N-(5-hydroxycarbamoyl-pentyl)-benzamide (inhibitor); N-Hydroxy-4-((R)-2-phenyl-butyrylamino)-benzamide (inhibitor); 6-benzenesulfonylhexanoic acid hydroxamide (inhibitor); 9-(Biphenyl-4-yloxy)-1,1,1-trifluoro-nonan-2-one (inhibitor); Thioacetic acid S-(6-phenylcarbamoyl-hexyl) ester (inhibitor); 4-Butyrylamino-N-hydroxy-benzamide (inhibitor); 7-(Naphthalen-2-yloxy)-1-oxazol-2-yl-heptan-1-one (inhibitor); 7-Mercapto-heptanoic acid biphenyl-3-ylamide (inhibitor); 5-(4-hydroxyphenyl)-3H-1,2-dithiole-3-thione (inhibitor); N-Hydroxy-4-(2-phenyl-butyrylamino)-benzamide (inhibitor); 4-Dimethylamino-N-(6-mercapto-hexyl)-benzamide (inhibitor); 7-Mercapto-heptanoic acid pyridin-3-ylamide (inhibitor); 6-Phenoxy-hexane-1-thiol (inhibitor); 4-Benzoylamino-N-hydroxy-benzamide (inhibitor); 4-Chloro-N-(5-hydroxycarbamoyl-pentyl)-benzamide (inhibitor); 8-(Biphenyl-4-yloxy)-1,1,1-trifluoro-octan-2-one (inhibitor); 7-(Biphenyl-3-yloxy)-1-oxazol-2-yl-heptan-1-one (inhibitor); 6-Mercapto-hexanoic acid phenylamide (inhibitor); Cyclostellettamine derivative (inhibitor); N-(5-Hydroxycarbamoyl-pentyl)-4-nitro-benzamide (inhibitor); 5-Mercapto-pentanoic acid phenylamide (inhibitor); Octanedioic acid hydroxyamide pyridin-2-ylamide (inhibitor); N-(2-Mercapto-ethyl)-N'-phenyl-oxalamide (inhibitor); 2-(methylsulfonylthio)ethyl 2-propylpentanoate (inhibitor); (E)-8-Biphenyl-4-yl-1-oxazol-2-yl-oct-7-en-1-one (inhibitor); N-Hydroxy-4-((S)-2-phenyl-butyrylamino)-benzamide (inhibitor); N-Hydroxy-4-(3-phenyl-propionylamino)-benzamide (inhibitor); N-Hydroxy-4-(5-phenyl-pentanoylamino)-benzamide (inhibitor); 8-Oxo-8-phenyl-octanoic acid (inhibitor)
Investigative: N-Hydroxy-4-(4-phenyl-butyrylamino)-benzamide (inhibitor); 6-phenylsulfanylhexanoic acid hydroxamide (inhibitor); ST-2987 (inhibitor); 7-Mercapto-heptanoic acid quinolin-3-ylamide (inhibitor); 5-(4-Chloro-phenyl)-pentanoic acid hydroxyamide (inhibitor); 8-Mercapto-octanoic acid phenylamide (inhibitor); N-(6-Hydroxycarbamoyl-hexyl)-benzamide (inhibitor); 7-(Biphenyl-4-yloxy)-1,1,1-trifluoro-heptan-2-one (inhibitor); 7-Mercapto-heptanoic acid benzothiazol-2-ylamide (inhibitor); N-Hydroxy-4-(pentanoylamino-methyl)-benzamide (inhibitor); PSAMMAPLIN A (inhibitor)

Function: Gives a tag for epigenetic repression and plays an important role in transcriptional regulation, cell cycle progression and developmental events. Histone deacetylases act via the formation of large multiprotein complexes. Also involved in the deacetylation of cohesin complex protein SMC3 regulating release of cohesin complexes from chromatin. May play a role in smooth muscle cell contractility. Responsible for the deacetylation of lysine residues on the N-terminal part of the core histones (H2A, H2B, H3 and H4).
EC number: EC 3.5.1.98
Class: Carbon-nitrogen hydrolase
Synonyms: Histone deacetylase-8; HDACL1; HD8; CDA07
Gene: HDAC8
Target: Histone deacetylase 8 (HDAC8)
